# negative regulation of DNA-templated transcription, elongation

Organism: Bos taurus
Source: Gene Ontology annotations
Aspect: biological process
Evidence codes: IBA biological aspect of ancestor; IEA electronic annotation

Any process that stops, prevents, or reduces the frequency, rate or extent of transcription elongation, the extension of an RNA molecule after transcription initiation and promoter clearance by the addition of ribonucleotides catalyzed by a DNA-dependent RNA polymerase.

Genes annotated directly (1):
- ZC3H8 (zinc finger CCCH-type containing 8): involved in, IBA

Genes annotated directly: involved in, IEA (4):
SUPT4H1, SUPT5H, WDR82, ZC3H4

Further genes annotated to more specific terms (9):
PPP1CA, RECQL5, RNF168, RNF8, NELFCD, NELFE, NELFA, NELFB, HEXIM1

Identifier: GO:0032785
Synonyms: negative regulation of DNA-dependent transcription, elongation; negative regulation of transcription elongation, DNA-dependent
Parent terms: is a regulation of DNA-templated transcription elongation; is a negative regulation of DNA-templated transcription
Regulates: negatively regulates DNA-templated transcription elongation
Child terms with annotated genes: negative regulation of transcription elongation by RNA polymerase II (9)
